Organism: Arabidopsis thaliana
Source: Gene Ontology annotations
Aspect: biological process
Evidence codes: IBA biological aspect of ancestor; IDA direct assay; IEA electronic annotation; IMP mutant phenotype

Genes annotated directly (5):
- LAG13 (LAG1 longevity assurance-like protein): involved in, IDA PMID:21666002; IDA PMID:21883234; IEA; IBA
- PGSIP6 (plant glycogenin-like starch initiation protein 6): acts upstream of or within, IMP PMID:25122154 | involved in, IDA PMID:27643972
- LOH2 (LAG1 homologue 2): involved in, IDA PMID:21666002; IDA PMID:21883234; IEA; IBA
- LAG1 (TRAM, LAG1 and CLN8 (TLC) lipid-sensing domain containing protein): acts upstream of or within, IDA PMID:26635357 | involved in, IDA PMID:21666002; IDA PMID:21883234; IEA; IBA
- AT1G26200 (TRAM, LAG1 and CLN8 (TLC) lipid-sensing domain containing protein): involved in, IEA

Genes annotated directly: involved in, IBA (11):
- AtIPCS3 (Inositol phosphorylceramide synthase 3)
- AtIPCS1 (Inositol phosphorylceramide synthase 1)
- LCB1 (long-chain base1)
- AtIPCS2 (Inositol phosphorylceramide synthase 2)
- AT1G43580 (Sphingomyelin synthetase family protein)
- AT3G48790 (Pyridoxal phosphate (PLP)-dependent transferases superfamily protein)
- LCB2 (long chain base2)
- FAH2 (fatty acid hydroxylase 2)
- FAH1
- SPT1 (serine palmitoyltransferase 1)
- DES-1-LIKE (fatty acid desaturase family protein)

Further genes annotated to more specific terms (1):
- AT2G19880 (Nucleotide-diphospho-sugar transferases superfamily protein)

GO term: ceramide biosynthetic process
The chemical reactions and pathways resulting in the formation of ceramides, any N-acylated sphingoid.
Identifier: GO:0046513
Synonyms: ceramide anabolism; ceramide biosynthesis; ceramide formation; ceramide synthesis
Parent terms: is a ceramide metabolic process; is a sphingolipid biosynthetic process
Child terms with annotated genes: glucosylceramide biosynthetic process (1)
